Set: Abnormal Cardiac Muscle Tissue Morphology MP:0010630
Species: Mus musculus
Database: Enrichr library MGI Mammalian Phenotype Level 4 2024
Set type: genes associated with a phenotype
Resource: http://www.informatics.jax.org/

Genes (9):
- Mtln (mitoregulin)
- Myzap (myocardial zonula adherens protein)
- Rangrf (RAN guanine nucleotide release factor)
- Asxl3 (ASXL transcriptional regulator 3)
- Plpp7 (phospholipid phosphatase 7 (inactive))
- Cmya5 (cardiomyopathy associated 5)
- Tmem94 (transmembrane protein 94)
- Opa1 (OPA1, mitochondrial dynamin like GTPase)
- Pepd (peptidase D)
